# GO0060346 bone trabecula formation

Organism: Mus musculus
Source: miEAA, miRWalk GO mature

microRNAs (8):
- mmu-miR-30e-5p
- mmu-miR-181a-5p
- mmu-miR-7b-5p
- mmu-miR-29b-3p
- mmu-miR-29a-3p
- mmu-miR-15a-5p
- mmu-miR-9-5p
- mmu-let-7b-5p
